microRNA set: mammary gland epithelial cell proliferation
Species: Mus musculus
Database: miEAA, miRPathDB GO Biological process mature

microRNAs (11):
- mmu-miR-449c-5p
- mmu-miR-582-5p
- mmu-miR-23a-3p
- mmu-miR-135b-5p
- mmu-miR-511-5p
- mmu-miR-449b
- mmu-miR-34c-5p
- mmu-miR-532-5p
- mmu-miR-23b-3p
- mmu-miR-449a-5p
- mmu-miR-135a-5p
